GO term: angiogenesis involved in wound healing
Species: Rattus norvegicus
Database: Gene Ontology annotations
Description: Blood vessel formation when new vessels emerge from the proliferation of pre-existing blood vessels and contribute to the series of events that restore integrity to a damaged tissue, following an injury.
Identifier: GO:0060055
Parent terms: is a angiogenesis; part of wound healing
Child terms with annotated genes: vascular wound healing (9)
Aspect: biological process
Evidence codes: IBA biological aspect of ancestor; IEP expression pattern; IMP mutant phenotype; ISO sequence orthology

Genes annotated directly (5):
- Dag1 (dystroglycan 1): involved in, IEP PMID:21192954
- Ets1 (ETS proto-oncogene 1, transcription factor): involved in, IEP PMID:9600079
- Hpse (heparanase): involved in, IBA; ISO
- Mir222 (microRNA 222): involved in, IMP PMID:27545451
- Prcp (prolylcarboxypeptidase): acts upstream of or within, ISO | involved in, IBA

Genes annotated directly: acts upstream of or within, ISO (5):
Gpx1, Cx3cl1, B4galt1, Gpr4, Pik3cb

Shown not to apply (1):
- Stard13 (StAR-related lipid transfer domain containing 13): acts upstream of or within, ISO

Further genes annotated to more specific terms (8):
Ndnf, Cd34, Kdr, Vegfa, Mcam, Npr2, Adipor2, Gata2
